biotin--[biotin carboxyl-carrier protein] ligase activity
Xenopus laevis, Gene Ontology annotations

Catalysis of the reaction: ATP + biotin + L-lysyl-[protein] = AMP + diphosphate + H+ + N(6)-biotinyl-L-lysyl-[protein].

Identifier: GO:0004077
Synonyms: biotin-protein ligase activity
Parent terms: is a ligase activity, forming carbon-nitrogen bonds; is a catalytic activity, acting on a protein
Aspect: molecular function
Evidence codes: IEA electronic annotation

Genes annotated directly (1):
- hlcs.L (holocarboxylase synthetase (biotin-(proprionyl-CoA-carboxylase (ATP-hydrolysing)) ligase) L homeolog): enables, IEA
